Curated Gene Ontology annotations of one organism
Evidence codes: EXP inferred from experiment; IDA direct assay; IMP mutant phenotype; IPI physical interaction; ISS sequence or structural similarity

cell division site (cellular component, GO:0032153)
- rocS (Regulator of chromosome segregation): located in, IDA PMID:31182798

cell septum (cellular component, GO:0030428)
- pcsB (Peptidoglycan hydrolase PcsB): located in, ISS

cell surface (cellular component, GO:0009986)
- comGC (Competence protein ComGC): located in, ISS
- rqcH (Rqc2 homolog RqcH): located in, EXP PMID:11580843
- comGD (Competence protein ComGD): located in, ISS
- comGE (Competence protein ComGE): located in, ISS

cytoplasm (cellular component, GO:0005737)
- walR (Transcriptional regulatory protein WalR): located in, ISS
- rqcH: located in, EXP PMID:11580843
- dprA (DNA processing protein DprA): located in, ISS
- phoU (Phosphate-specific transport system accessory protein PhoU homolog): located in, ISS
- comFA (Competence protein ComFA): located in, ISS
- dnaN (Beta sliding clamp): located in, ISS
- ccrZ (Cell cycle regulator CcrZ): located in, IDA PMID:34373624
- pynA (Pyrimidine 5'-nucleotidase PynA): located in, IDA PMID:31437335

extracellular region (cellular component, GO:0005576)
- comGC: located in, ISS
- ply (Pneumolysin): located in, ISS
- pcsB: located in, ISS

host cell plasma membrane (cellular component, GO:0020002)
- ply: located in, ISS

nucleoid (cellular component, GO:0009295)
- rocS: located in, IDA PMID:31182798

pilus (cellular component, GO:0009289)
- comGF (Competence protein ComGF): located in, EXP PMID:35004361
- comGC: located in, EXP PMID:28659339; located in, EXP PMID:23825953; located in, EXP PMID:35004361
- comGD: located in, EXP PMID:35004361
- comGG (Competence protein ComGG): located in, EXP PMID:35004361

plasma membrane (cellular component, GO:0005886)
- walJ (Exodeoxyribonuclease WalJ): located in, ISS
- pbp2a (Penicillin-binding protein 2a): located in, EXP PMID:12867450; located in, EXP PMID:22487093; located in, EXP PMID:10217767
- comGA (Competence protein ComGA): located in, ISS
- comGC: located in, ISS
- mapZ (Mid-cell-anchored protein Z): located in, EXP PMID:25470041
- mltG (Endolytic murein transglycosylase): located in, EXP PMID:28710862
- comGD: located in, ISS
- comGE: located in, ISS
- rocS: located in, IDA PMID:31182798
- ftsX (Cell division protein FtsX): located in, EXP PMID:22006325
- pcsB: located in, EXP PMID:17449619
- stkP (Serine/threonine-protein kinase StkP): located in, EXP PMID:28710862

protein-DNA complex (cellular component, GO:0032993)
- spr1673 (HTH tetR-type domain-containing protein): part of, IPI with RefSeq:NC_003098.1 PMID:17640279; part of, IMP PMID:17640279

5'-deoxynucleotidase activity (molecular function, GO:0002953)
- pynA: enables, IDA PMID:31437335

5'-nucleotidase activity (molecular function, GO:0008253)
- pynA: enables, IDA PMID:31437335

ATP binding (molecular function, GO:0005524)
- ccrZ: enables, ISS

ATP hydrolysis activity (molecular function, GO:0016887)
- ftsE (Cell division ATP-binding protein FtsE): enables, ISS

DNA binding (molecular function, GO:0003677)
- rocS: enables, IMP PMID:31182798

DNA-binding transcription activator activity (molecular function, GO:0001216)
- spr1673: enables, IPI with RefSeq:NC_003098.1 PMID:17640279; enables, IMP PMID:17640279

DNA-binding transcription repressor activity (molecular function, GO:0001217)
- spr1673: enables, IPI with RefSeq:NC_003098.1 PMID:17640279; enables, IMP PMID:17640279

N-acetylglucosamine deacetylase activity (molecular function, GO:0050119)
- pgdA (Peptidoglycan-N-acetylglucosamine deacetylase): enables, IDA PMID:10781617; enables, IDA PMID:16221761

carbohydrate kinase activity (molecular function, GO:0019200)
- ccrZ: enables, ISS

carbon-nitrogen ligase activity on lipid II (molecular function, GO:0140282)
- gatD (Lipid II isoglutaminyl synthase (glutamine-hydrolyzing) subunit GatD): enables, EXP PMID:30093673; enables, EXP PMID:24044435
- murT (Lipid II isoglutaminyl synthase (glutamine-hydrolyzing) subunit MurT): enables, EXP PMID:24044435; enables, EXP PMID:30093673

choline-phosphate cytidylyltransferase activity (molecular function, GO:0004105)
- licC (Choline-phosphate cytidylyltransferase): enables, EXP PMID:11706035; enables, EXP PMID:31420548; enables, EXP PMID:11466299

chondroitin hydrolase activity (molecular function, GO:0052757)
- ugl (Unsaturated chondroitin disaccharide hydrolase): enables, IDA PMID:19416976

dihydropteroate synthase activity (molecular function, GO:0004156)
- sulA (Dihydropteroate synthase): enables, EXP PMID:10329458

glutaminase activity (molecular function, GO:0004359)
- gatD: enables, EXP PMID:30093673

glycerol kinase activity (molecular function, GO:0004370)
- glpK (Glycerol kinase): enables, ISS

guanine phosphoribosyltransferase activity (molecular function, GO:0052657)
- hpt (Hypoxanthine-guanine phosphoribosyltransferase): enables, ISS

hexosyltransferase activity (molecular function, GO:0016758)
- spr0982 (Alpha-monoglucosyldiacylglycerol synthase): enables, IDA PMID:11294844
- cpoA (Alpha-galactosylglucosyldiacylglycerol synthase): enables, IDA PMID:12464611

hypoxanthine phosphoribosyltransferase activity (molecular function, GO:0004422)
- hpt: enables, ISS

lipid binding (molecular function, GO:0008289)
- mapZ: enables, EXP PMID:32132631

lysozyme inhibitor activity (molecular function, GO:0060241)
- pgdA: enables, IMP PMID:10781617; enables, IMP PMID:12438406

magnesium ion binding (molecular function, GO:0000287)
- spr0982: enables, ISS
- pynA: enables, ISS

maltoheptaose binding (molecular function, GO:2001071)
- malX (Maltooligosaccharide ABC transporter solute-binding lipoprotein): enables, ISS

maltose binding (molecular function, GO:1901982)
- malX: NOT enables, ISS

pantetheine-phosphate adenylyltransferase activity (molecular function, GO:0004595)
- coaD (Phosphopantetheine adenylyltransferase): enables, EXP PMID:24041904

peptidoglycan glycosyltransferase activity (molecular function, GO:0008955)
- pbp2a: enables, EXP PMID:22487093; enables, EXP PMID:12867450
- pbpA (Penicillin-binding protein 1A): enables, ISS

phosphate:acyl-[acyl carrier protein] acyltransferase activity (molecular function, GO:0043811)
- plsX (Phosphate acyltransferase): enables, EXP PMID:16949372

phosphotransferase activity, alcohol group as acceptor (molecular function, GO:0016773)
- ccrZ: enables, ISS

protein binding (molecular function, GO:0005515)
- scpB (Segregation and condensation protein B): enables, IPI with UniProtKB:Q9EUQ7 PMID:23353789
- mapZ: enables, IPI with UniProtKB:Q8DNV9 PMID:25470041
- rocS: enables, IPI with UniProtKB:Q8DNV9 PMID:31182798
- scpA (Segregation and condensation protein A): enables, IPI with UniProtKB:Q8DNI9 PMID:23353789
- ftsZ (Cell division protein FtsZ): enables, IPI with UniProtKB:Q8DR55 PMID:25470041; enables, IPI with UniProtKB:Q8DQ15 PMID:31182798
- divIB (Cell division protein DivIB): enables, IPI with UniProtKB:P0AD68 PMID:17185541

protein histidine kinase activity (molecular function, GO:0004673)
- walK (Sensor histidine protein kinase/phosphatase WalK): enables, EXP PMID:23013245; enables, EXP PMID:20190050
- hk06 (Sensor histidine protein kinase HK06): enables, ISS

protein homodimerization activity (molecular function, GO:0042803)
- phoU: enables, ISS
- pynA: enables, IDA PMID:31437335

protein kinase binding (molecular function, GO:0019901)
- walK: enables, IPI with UniProtKB:Q8DNS0 (part of signal transduction) PMID:27902439
- stkP: enables, IPI with UniProtKB:Q8DPL8 (part of signal transduction) PMID:27902439

ribokinase activity (molecular function, GO:0004747)
- ccrZ: enables, ISS

serine-type D-Ala-D-Ala carboxypeptidase activity (molecular function, GO:0009002)
- pbp2a: enables, EXP PMID:10217767; enables, EXP PMID:22487093
- pbpA: enables, ISS

trans-2-decenoyl-acyl-carrier-protein isomerase activity (molecular function, GO:0034017)
- fabM (Trans-2-decenoyl-[acyl-carrier-protein] isomerase): enables, IDA PMID:12237320

transcription cis-regulatory region binding (molecular function, GO:0000976)
- spr1673: enables, IPI with RefSeq:NC_003098.1 PMID:17640279; enables, IMP PMID:17640279

type II site-specific deoxyribonuclease activity (molecular function, GO:0009036)
- dpnC (Type II Methyl-directed restriction enzyme DpnI): enables, ISS

zinc ion binding (molecular function, GO:0008270)
- pgdA: enables, IDA PMID:16221761

DNA damage response (biological process, GO:0006974)
- ccrZ: involved in, ISS

DNA replication initiation (biological process, GO:0006270)
- ccrZ: involved in, ISS

bacterial nucleoid DNA packaging (biological process, GO:0036386)
- rocS: involved in, IMP PMID:31182798

cell wall modification (biological process, GO:0042545)
- pgdA: involved in, IDA PMID:10781617; involved in, IDA PMID:16221761

deoxyribonucleoside monophosphate catabolic process (biological process, GO:0009159)
- pynA: involved in, IDA PMID:31437335

establishment of competence for transformation (biological process, GO:0030420)
- dprA: involved in, IMP PMID:14617176
- recA (Protein RecA): involved in, IMP PMID:14617176

glycerol metabolic process (biological process, GO:0006071)
- glpK: involved in, ISS

lipid biosynthetic process (biological process, GO:0008610)
- spr0982: involved in, IDA PMID:11294844
- cpoA: involved in, IDA PMID:12464611

maltodextrin transmembrane transport (biological process, GO:0042956)
- malX: involved in, ISS

negative regulation of FtsZ-dependent cytokinesis (biological process, GO:2000245)
- rocS: involved in, IMP PMID:31182798

negative regulation of phosphate metabolic process (biological process, GO:0045936)
- phoU: involved in, ISS

negative regulation of phosphate transmembrane transport (biological process, GO:2000186)
- phoU: involved in, ISS

polysaccharide catabolic process (biological process, GO:0000272)
- ugl: involved in, IDA PMID:19416976

pyrimidine ribonucleotide catabolic process (biological process, GO:0009222)
- pynA: involved in, IDA PMID:31437335

regulation of DNA-templated transcription (biological process, GO:0006355)
- walK: involved in, IMP (has input UniProtKB:Q8DMY4) PMID:27902439

signal transduction (biological process, GO:0007165)
- walK: involved in, IMP PMID:27902439
- stkP: involved in, IMP PMID:27902439

symbiont-mediated disruption of host neutrophil extracellular traps (biological process, GO:0141144)
- endA (DNA-entry nuclease): involved in, EXP PMID:20846957

unsaturated fatty acid biosynthetic process (biological process, GO:0006636)
- fabM: involved in, IDA PMID:12237320

Organism: Streptococcus pneumoniae R6
